# GOBP_1_PHOSPHATIDYL_1D_MYO_INOSITOL_4_5_BISPHOSPHATE_METABOLIC_PROCESS

Organism: Mus musculus
Source: MSigDB 2026.2.Mm, GO biological process

1-phosphatidyl-1D-myo-inositol 4,5-bisphosphate metabolic process

Members (10):
- Dgkh (diacylglycerol kinase, eta)
- Tnfaip8l3 (tumor necrosis factor, alpha-induced protein 8-like 3)
- Pitpnm1 (phosphatidylinositol transfer protein, membrane-associated 1)
- Synj1 (synaptojanin 1)
- Pitpnm2 (phosphatidylinositol transfer protein, membrane-associated 2)
- Plch2 (phospholipase C, eta 2)
- Pip4k2b (phosphatidylinositol-5-phosphate 4-kinase, type II, beta)
- Pip4k2a (phosphatidylinositol-5-phosphate 4-kinase, type II, alpha)
- Pip4k2c (phosphatidylinositol-5-phosphate 4-kinase, type II, gamma)
- Pitpnc1 (phosphatidylinositol transfer protein, cytoplasmic 1)

Exact source: GO:1902633
